Organism: Homo sapiens
Source: miEAA, miRTarBase mature

microRNAs (23):
- hsa-miR-106b-5p
- hsa-miR-8078
- hsa-miR-19b-3p
- hsa-miR-200c-3p
- hsa-miR-5692a
- hsa-miR-20a-5p
- hsa-miR-429
- hsa-miR-511-5p
- hsa-miR-8067
- hsa-miR-93-5p
- hsa-miR-141-3p
- hsa-miR-4662a-5p
- hsa-miR-19a-3p
- hsa-miR-4709-3p
- hsa-miR-200a-3p
- hsa-miR-431-5p
- hsa-miR-20b-5p
- hsa-miR-6508-5p
- hsa-miR-4635
- hsa-miR-17-5p
- hsa-miR-519d-3p
- hsa-miR-5680
- hsa-miR-200b-3p

microRNA set: KLHL20
